Organism: Candida albicans SC5314
Source: Gene Ontology annotations
Aspect: molecular function
Evidence codes: IBA biological aspect of ancestor; IEA electronic annotation; ISO sequence orthology

Genes annotated directly (3):
- CAALFM_C108890CA (U2 snRNP complex subunit): enables, ISO PMID:17956975
- CAALFM_C300660WA (U2 snRNP complex subunit): enables, IBA
- LEA1 (U2 snRNP complex subunit): enables, IBA

Genes annotated directly: enables, IEA (7):
- CAALFM_C502810WA (U4/U6-U5 snRNP complex subunit)
- LSM4
- LSM5
- LSM6 (U4/U6-U5 snRNP complex subunit)
- LSM7
- SMX4 (U4/U6-U5 snRNP complex subunit)
- SNP3 (Sm-like protein)

GO term: U2 snRNA binding
Binding to a U2 small nuclear RNA (U2 snRNA).
Identifier: GO:0030620
Parent terms: is a snRNA binding
